Organism: Homo sapiens
Source: Human Protein Atlas

Genes (139):
AGGF1, ANKRD33B, ANKRD36, ANKRD49, ANP32E, ARHGAP11B, ARID3B, ASDURF, ATM, BAZ2A, BCL2L11, BIRC6, C6orf62, CCDC144A, CCNA2, CD47, CDC7, CDCA3, CHD9, CHRNA3, CNGB3, DENND4A, DIP2A, ELOVL4, EML6,
EMSY, ENSG00000285283, ENTPD4, EPB41, ERI1, FRYL, GGA2, GINS2, GLMN, GPATCH11, HDAC9, HEATR5B, HERC3, HMGN1, KIF2A, KLF12, KMT2A, KRABD5, LIG4, MIS12, MSH2, NCBP1, NCOA6, NUP93, PDK1,
PKD2L1, PLCH1, PLCXD2, PLXDC1, POC5, POLH, POU4F1, PRKD3, PRPSAP2, QTRT2, RAD54B, RALGPS2, RMC1, RNGTT, RRP1B, RSBN1L, SASS6, SCAI, SLC12A6, SLC6A6, SNX29, SOCS4, STRBP, TAF1, TAOK3,
TBL1XR1, TMED8, TNRC6C, TOP2B, TRAJ1, TRAJ10, TRAJ11, TRAJ12, TRAJ13, TRAJ14, TRAJ16, TRAJ17, TRAJ18, TRAJ19, TRAJ2, TRAJ20, TRAJ21, TRAJ22, TRAJ23, TRAJ24, TRAJ25, TRAJ26, TRAJ27, TRAJ28, TRAJ29,
TRAJ3, TRAJ30, TRAJ31, TRAJ32, TRAJ33, TRAJ34, TRAJ35, TRAJ36, TRAJ37, TRAJ38, TRAJ4, TRAJ40, TRAJ41, TRAJ42, TRAJ43, TRAJ44, TRAJ45, TRAJ47, TRAJ48, TRAJ5, TRAJ6, TRAJ7, TRAJ9, TRIB2, TRMO,
UBA6, USP49, VOPP1, VPS13C, VPS33A, WDR89, XNDC1N, ZBTB37, ZNF154, ZNF292, ZNF326, ZNF654, ZNF736, ZNF749

Gene class: Tissue expression cluster 32: Retina & Lymphoid tissues - Signaling
